Organism: Homo sapiens
Source: miEAA, SM2miR mature

microRNAs (101):
- hsa-let-7a-5p
- hsa-let-7c-5p
- hsa-let-7d-5p
- hsa-let-7i-5p
- hsa-miR-100-5p
- hsa-miR-10b-5p
- hsa-miR-122-5p
- hsa-miR-125b-5p
- hsa-miR-128-1-5p
- hsa-miR-128-2-5p
- hsa-miR-132-3p
- hsa-miR-133a-3p
- hsa-miR-133b
- hsa-miR-134-5p
- hsa-miR-137-3p
- hsa-miR-143-3p
- hsa-miR-144-3p
- hsa-miR-148b-3p
- hsa-miR-149-5p
- hsa-miR-150-5p
- hsa-miR-151a-3p
- hsa-miR-154-5p
- hsa-miR-17-5p
- hsa-miR-181a-5p
- hsa-miR-182-5p
- hsa-miR-186-5p
- hsa-miR-18a-5p
- hsa-miR-18b-5p
- hsa-miR-191-5p
- hsa-miR-193a-3p
- hsa-miR-194-5p
- hsa-miR-195-5p
- hsa-miR-196a-5p
- hsa-miR-196b-5p
- hsa-miR-197-3p
- hsa-miR-199a-5p
- hsa-miR-19a-3p
- hsa-miR-19b-3p
- hsa-miR-200a-3p
- hsa-miR-202-3p
- hsa-miR-205-5p
- hsa-miR-208a-5p
- hsa-miR-212-3p
- hsa-miR-218-5p
- hsa-miR-222-3p
- hsa-miR-223-3p
- hsa-miR-24-3p
- hsa-miR-25-3p
- hsa-miR-26a-5p
- hsa-miR-27a-3p
- hsa-miR-27b-3p
- hsa-miR-296-5p
- hsa-miR-299-3p
- hsa-miR-302b-3p
- hsa-miR-302c-3p
- hsa-miR-30a-5p
- hsa-miR-30b-5p
- hsa-miR-30d-5p
- hsa-miR-30e-5p
- hsa-miR-324-5p
- hsa-miR-326
- hsa-miR-335-5p
- hsa-miR-345-5p
- hsa-miR-346
- hsa-miR-34a-5p
- hsa-miR-34c-5p
- hsa-miR-361-5p
- hsa-miR-365a-3p
- hsa-miR-372-3p
- hsa-miR-376a-3p
- hsa-miR-377-3p
- hsa-miR-379-5p
- hsa-miR-381-3p
- hsa-miR-409-5p
- hsa-miR-423-3p
- hsa-miR-424-5p
- hsa-miR-432-5p
- hsa-miR-450a-5p
- hsa-miR-451a
- hsa-miR-483-3p
- hsa-miR-484
- hsa-miR-485-5p
- hsa-miR-490-3p
- hsa-miR-492
- hsa-miR-493-5p
- hsa-miR-500a-5p
- hsa-miR-501-5p
- hsa-miR-502-5p
- hsa-miR-515-5p
- hsa-miR-517a-3p
- hsa-miR-518b
- hsa-miR-520d-3p
- hsa-miR-524-3p
- hsa-miR-525-5p
- hsa-miR-526b-5p
- hsa-miR-542-5p
- hsa-miR-7-5p
- hsa-miR-9-5p
- hsa-miR-92a-3p
- hsa-miR-98-5p
- hsa-miR-99b-5p

microRNA set: 1,2,6-Tri-O-galloyl-beta-D-glucopyranose
